Kdm2 (Lysine demethylase 2)
Drosophila melanogaster, TransmiR v3, ChIP-seq

Level 1: binding at a predicted promoter (107):
dme-mir-315, dme-mir-4918, dme-mir-4910, dme-mir-100, dme-mir-4974, dme-mir-1012, dme-mir-4914, dme-mir-971, dme-mir-10, dme-mir-124, dme-mir-34, dme-mir-970, dme-mir-4951, dme-mir-1010, dme-mir-4985, dme-mir-967, dme-mir-279, dme-mir-4982, dme-mir-9371, dme-mir-3642, dme-mir-2493, dme-mir-9382, dme-mir-1004, dme-mir-4969, dme-mir-4960,
dme-mir-4953, dme-mir-9b, dme-mir-307a, dme-mir-9384, dme-mir-281-1, dme-mir-2492, dme-mir-4943, dme-mir-1001, dme-mir-1013, dme-mir-308, dme-mir-277, dme-mir-7, dme-mir-981, dme-mir-9374, dme-mir-987, dme-mir-9c, dme-mir-276a, dme-mir-4967, dme-mir-2500, dme-mir-125, dme-mir-4962, dme-mir-10404, dme-mir-190, dme-mir-9383, dme-mir-2280,
dme-mir-33, dme-mir-3644, dme-mir-4940, dme-mir-92b, dme-mir-998, dme-mir-276b, dme-mir-2494, dme-mir-2a-1, dme-mir-11, dme-mir-4978, dme-mir-iab-8, dme-mir-4984, dme-mir-4956, dme-mir-284, dme-mir-999, dme-mir-9377, dme-mir-990, dme-mir-4973, dme-mir-92a, dme-mir-14, dme-mir-4952, dme-mir-9373, dme-mir-79, dme-mir-929, dme-mir-4954,
dme-mir-965, dme-mir-2489, dme-mir-4913, dme-mir-1017, dme-mir-2a-2, dme-mir-4971, dme-mir-4941, dme-mir-4975, dme-mir-287, dme-mir-184, dme-let-7, dme-mir-11182, dme-mir-4944, dme-mir-1005, dme-mir-2b-2, dme-mir-4968, dme-mir-4958, dme-mir-2281, dme-mir-932, dme-mir-1008, dme-mir-4948, dme-mir-9378, dme-mir-2283, dme-mir-4946, dme-mir-4981,
dme-mir-306, dme-mir-996, dme-mir-281-2, dme-mir-9380, dme-mir-2282, dme-mir-1000, dme-mir-2495
